# Sveinsson chorioretinal atrophy

Organism: Xenopus laevis
Source: Alliance of Genome Resources disease annotations
Evidence codes: IEA electronic annotation

An eye disease characterized by presence in the fundus of progressive bilateral retinal and choroidal atrophy leading to central vision loss that has material basis in heterozygous mutation in TEAD1 on 11p15.3.

Associated genes (2):
- tead1.L (TEA domain family member 1 (SV40 transcriptional enhancer factor) L homeolog): implicated via orthology, IEA based on TEAD1 (Hsa)
- tead1.S (TEA domain family member 1 (SV40 transcriptional enhancer factor) S homeolog): implicated via orthology, IEA based on TEAD1 (Hsa)

Identifier: DOID:0111228
Synonyms: AA; atrophia areata; helicoidal peripapillary chorioretinal degeneration; helicoid peripapillary chorioretinal degeneration; HPCD; peripapillary chorioretinal degeneration, Icelandic type
Parent terms: is a corneal dystrophy; is a retinal degeneration
